Organism: Homo sapiens
Source: miEAA, miRWalk Pathways mature

microRNAs (12):
hsa-let-7b-5p, hsa-miR-26b-5p, hsa-miR-1-3p, hsa-miR-125b-5p, hsa-miR-335-5p, hsa-miR-16-5p, hsa-miR-27b-3p, hsa-miR-296-3p, hsa-miR-488-3p, hsa-miR-132-3p, hsa-miR-488-5p, hsa-miR-615-3p

microRNA set: WP206 Fatty Acid Omega Oxidation
